response to interleukin-6
Homo sapiens, Harmonizome dataset GO Biological Process Annotations 2023

Any process that results in a change in state or activity of a cell or an organism (in terms of movement, secretion, enzyme production, gene expression, etc.) as a result of an interleukin-6 stimulus. (Gene Ontology, GO_0070741)

Link: http://amigo.geneontology.org/amigo/term/GO_0070741
Set type: biological process
Association: gene-biological process associations from curated gene annotations
Measurement: association by literature curation

Genes (13):
CHI3L1, CITED1, CRIPTO, FOXA2, NFKB1, PHB1, PID1, PTGIS, PTPRT, RELA, SBNO2, SELPLG, ST3GAL6
